Atrial standstill ORPHA:1344
Homo sapiens, Enrichr library Orphanet Augmented 2021

Set type: genes associated with a disease
Resource: http://www.orphadata.org/

Genes (102):
- POPDC2 (popeye domain cAMP effector 2)
- MYL4 (myosin light chain 4)
- POPDC3 (popeye domain cAMP effector 3)
- TRIM54 (tripartite motif containing 54)
- HSPB3 (heat shock protein family B (small) member 3)
- RCOR2 (REST corepressor 2)
- AGPAT1 (1-acylglycerol-3-phosphate O-acyltransferase 1)
- MYH7 (myosin heavy chain 7)
- SLC27A6 (solute carrier family 27 member 6)
- MYL2 (myosin light chain 2)
- NPPB (natriuretic peptide B)
- PPP1R3A (protein phosphatase 1 regulatory subunit 3A)
- GAL3ST3 (galactose-3-O-sulfotransferase 3)
- DIPK1B (divergent protein kinase domain 1B)
- HRC (histidine rich calcium binding protein)
- RBPMS2 (RNA binding protein, mRNA processing factor 2)
- ACTN2 (actinin alpha 2)
- LMOD2 (leiomodin 2)
- TMEM240 (transmembrane protein 240)
- SEMA6C (semaphorin 6C)
- MYL7 (myosin light chain 7)
- PRSS44P (serine protease 44, pseudogene)
- MYBPC3 (myosin binding protein C3)
- MYADML2 (myeloid associated differentiation marker like 2)
- PPFIA4 (PPFI scaffold protein A4)
- MYH6 (myosin heavy chain 6)
- ST8SIA2 (ST8 alpha-N-acetyl-neuraminide alpha-2,8-sialyltransferase 2)
- DPP3P2 (DPP3 pseudogene 2)
- TRDN (triadin)
- MYO18B (myosin XVIIIB)
- SRF (serum response factor)
- SMPX (small muscle protein X-linked)
- SPEG (striated muscle enriched protein kinase)
- CKM (creatine kinase, M-type)
- CAND2 (cullin associated and neddylation dissociated 2 (putative))
- DPYSL4 (dihydropyrimidinase like 4)
- ACTC1 (actin alpha cardiac muscle 1)
- DMPK (DM1 protein kinase)
- TMEFF1 (transmembrane protein with EGF like and two follistatin like domains 1)
- LRRC10 (leucine rich repeat containing 10)
- PLAAT1 (phospholipase A and acyltransferase 1)
- RBM24 (RNA binding motif protein 24)
- ADAM11 (ADAM metallopeptidase domain 11)
- PTDSS2 (phosphatidylserine synthase 2)
- RD3L (RD3 like)
- RPL7P3 (ribosomal protein L7 pseudogene 3)
- ADAMTS7 (ADAM metallopeptidase with thrombospondin type 1 motif 7)
- SMYD1 (SET and MYND domain containing 1)
- COL11A2 (collagen type XI alpha 2 chain)
- XIRP2 (xin actin binding repeat containing 2)
- CORO6 (coronin 6)
- SYNPO2L (synaptopodin 2 like)
- CSRP3 (cysteine and glycine rich protein 3)
- COX6A2 (cytochrome c oxidase subunit 6A2)
- C10orf71 (chromosome 10 open reading frame 71)
- RBM20 (RNA binding motif protein 20)
- ITGB1BP2 (integrin subunit beta 1 binding protein 2)
- SCARF2 (scavenger receptor class F member 2)
- KCNJ4 (potassium inwardly rectifying channel subfamily J member 4)
- PLPP7 (phospholipid phosphatase 7 (inactive))
- TMSB15A (thymosin beta 15A)
- XIRP1 (xin actin binding repeat containing 1)
- NTMT2 (N-terminal Xaa-Pro-Lys N-methyltransferase 2)
- TRIM63 (tripartite motif containing 63)
- UNC45B (unc-45 myosin chaperone B)
- TBX20 (T-box transcription factor 20)
- CAV3 (caveolin 3)
- GNB3 (G protein subunit beta 3)
- HAND2 (heart and neural crest derivatives expressed 2)
- ABCG4 (ATP binding cassette subfamily G member 4)
- FABP3 (fatty acid binding protein 3)
- KCNIP2 (potassium voltage-gated channel interacting protein 2)
- TCAP (titin-cap)
- STYXL2 (serine/threonine/tyrosine interacting like 2)
- MFN2 (mitofusin 2)
- MARCHF11 (membrane associated ring-CH-type finger 11)
- LRRC39 (leucine rich repeat containing 39)
- ENO3 (enolase 3)
- SLC4A3 (solute carrier family 4 member 3)
- MYOZ2 (myozenin 2)
- NMRK2 (nicotinamide riboside kinase 2)
- TNNC1 (troponin C1, slow skeletal and cardiac type)
- MYL3 (myosin light chain 3)
- ATP1A3 (ATPase Na+/K+ transporting subunit alpha 3)
- TECTA (tectorin alpha)
- SCN5A (sodium voltage-gated channel alpha subunit 5)
- FLNC (filamin C)
- KLHL41 (kelch like family member 41)
- HAND1 (heart and neural crest derivatives expressed 1)
- TNNT2 (troponin T2, cardiac type)
- CAVIN4 (caveolae associated protein 4)
- SBK2 (SH3 domain binding kinase family member 2)
- TNNI3K (TNNI3 interacting kinase)
- ACTA1 (actin alpha 1, skeletal muscle)
- SPSB4 (splA/ryanodine receptor domain and SOCS box containing 4)
- NPPA (natriuretic peptide A)
- DIRAS1 (DIRAS family GTPase 1)
- STRN4 (striatin 4)
- PRSS42P (serine protease 42, pseudogene)
- ANKRD1 (ankyrin repeat domain 1)
- TNNI3 (troponin I3, cardiac type)
- HCN4 (hyperpolarization activated cyclic nucleotide gated potassium channel 4)
